TG(22:5(7Z,10Z,13Z,16Z,19Z)/22:5(7Z,10Z,13Z,16Z,19Z)/22:5(7Z,10Z,13Z,16Z,19Z))
Homo sapiens, Harmonizome dataset HMDB Metabolites of Enzymes

Link: http://www.hmdb.ca/metabolites/HMDB55885
Set type: metabolite
Association: protein-metabolite associations by manual literature curation
Measurement: association by literature curation

Genes (34):
APOA1, APOA4, APOA5, APOB, APOC3, APOE, CD36, CEL, CES1, CETP, CPT1A, CPT1B, CPT2, DGAT1, DGAT2, LIPA, LIPC, LIPE, LIPF, LIPG, LPL, MGLL, MOGAT1, MOGAT2, MOGAT3,
MTTP, P4HB, PLB1, PNLIP, PNLIPRP1, PNLIPRP2, PNPLA3, PNPLA4, SLC27A1
